# combined immunodeficiency

Organism: Mus musculus
Source: Alliance of Genome Resources disease annotations
Evidence codes: TAS traceable author statement

A primary immunodeficiency disease that involves multiple components of the immune system.

Associated genes (1):
- Copg1 (coatomer protein complex, subunit gamma 1): implicated, TAS (Copg1<em1Geha>) PMID:33529166

Further genes annotated to more specific terms (73):
Ada Ak2 Arpc1b Bach2 Bcl10 Bcl11b Card11 Carmil2 Cd3d Cd40 Cd40lg Ciita Coro1a Ctnnbl1 Ctps1 Dclre1c Dock2 Fermt3 Foxn1 Gins1 Hyou1 Icosl Ikbkb Ikbkg Il2
Il21r Il2ra Il2rg Il7 Il7r Irf8 Itgb2 Itgb2l Ivns1abp Jak3 Lck Lig4 Magt1 Malt1 Map3k14 Msn Mthfd1 Nckap1l Nhej1 Orai1 Pgm3 Pik3cd Pik3r1 Pnp Pnp2
Pold1 Pold3 Prkdc Psmb10 Psmb7 Ptprc Rac2 Rag1 Rag2 Rasgrp1 Rasgrp2 Relb Rfx5 Rfxank Rfxap Stim1 Tap1 Tap2 Tapbp Tfrc Tlr8 Tnfrsf4 Zap70

Identifier: DOID:0111962
Parent terms: is a primary immunodeficiency disease
Child terms with annotated genes: immunodeficiency 130 with HPV-related verrucosis (1); combined immunodeficiency and megaloblastic anemia with or without hyperhomocysteinemia (1); B cell and dendritic cell deficiency (1); T cell, B cell, and NK cell deficiency (5); monocyte, dendritic cell, and NK cell deficiency (1); immunodeficiency 41 (1); immunodeficiency 12 (1); immunodeficiency 55 (1); immunodeficiency 50 (1); immunodeficiency 33 (1); immunodeficiency 71 (1); immunodeficiency 72 (1); immunodeficiency 73b with defective neutrophil chemotaxis and lymphopenia (1); immunodeficiency 73c with defective neutrophil chemotaxis and hypogammaglobulinemia (1); immunodeficiency 73a with defective neutrophil chemotaxis and leukocytosis (1); combined cellular and humoral immune defects with granulomas (2); severe combined immunodeficiency (32); combined T cell and B cell immunodeficiency (28)
